Relations of Homo sapiens SLC2A4RG in curated interaction databases, through Pathway Commons

SLC2A4RG interacts with APEX1 (BioGRID) [PMID 28986522]; HDAC5 (BioGRID) [PMID 18216015]; TOP3B (BioGRID) [PMID 35748872].